Relations of Homo sapiens UCMA in MSigDB transcription factor motif sets, through Pathway Commons

UCMA has its expression controlled by LEF1; POU2F1.